Set: TG(18:3(9Z,12Z,15Z)/20:3(5Z,8Z,11Z)/22:5(7Z,10Z,13Z,16Z,19Z))
Species: Homo sapiens
Database: Harmonizome dataset HMDB Metabolites of Enzymes
Link: http://www.hmdb.ca/metabolites/HMDB55236
Set type: metabolite
Association: protein-metabolite associations by manual literature curation
Measurement: association by literature curation

Genes (34):
- APOA5 (apolipoprotein A5)
- APOA4 (apolipoprotein A4)
- DGAT2 (diacylglycerol O-acyltransferase 2)
- MOGAT3 (monoacylglycerol O-acyltransferase 3)
- LIPE (lipase E, hormone sensitive type)
- LIPC (lipase C, hepatic type)
- MOGAT2 (monoacylglycerol O-acyltransferase 2)
- MTTP (microsomal triglyceride transfer protein)
- PNLIP (pancreatic lipase)
- LPL (lipoprotein lipase)
- MGLL (monoglyceride lipase)
- APOE (apolipoprotein E)
- LIPG (lipase G, endothelial type)
- DGAT1 (diacylglycerol O-acyltransferase 1)
- P4HB (prolyl 4-hydroxylase subunit beta)
- PNLIPRP1 (pancreatic lipase related protein 1)
- CES1 (carboxylesterase 1)
- PLB1 (phospholipase B1)
- CETP (cholesteryl ester transfer protein)
- PNPLA3 (patatin like domain 3, 1-acylglycerol-3-phosphate O-acyltransferase)
- APOC3 (apolipoprotein C3)
- LIPF (lipase F, gastric type)
- APOA1 (apolipoprotein A1)
- CEL (carboxyl ester lipase)
- SLC27A1 (solute carrier family 27 member 1)
- CPT2 (carnitine palmitoyltransferase 2)
- CD36 (CD36 molecule (CD36 blood group))
- LIPA (lipase A, lysosomal acid type)
- PNLIPRP2 (pancreatic lipase related protein 2 (gene/pseudogene))
- APOB (apolipoprotein B)
- CPT1A (carnitine palmitoyltransferase 1A)
- PNPLA4 (patatin like domain 4, phospholipase and triacylglycerol lipase)
- MOGAT1 (monoacylglycerol O-acyltransferase 1)
- CPT1B (carnitine palmitoyltransferase 1B)
